Organism: Homo sapiens
Source: ChEA3 tissue library, pancreas
Content: genes co-expressed with the factor in samples of this tissue

Co-expressed genes (300):
CIRBP, TCEAL5, TCEAL3, CIBAR1, RHBDD2, PKIG, FAM174A, SYT5, GDAP1L1, EIF1, RTBDN, LRPAP1, BEX4, TMEM128, AMZ2P1, BEX1, RAI2, EIF1B, NSG1, VAPA, MAPRE3, ATP6V0E2, ELAC1, CTD-3105H18.18, NAT16,
IGLL3P, TTC32, PIP4P1, PEX39, MEAF6, SURF2, CFC1, CHIC2, APLP1, ARIH2OS, AC010980.2, DMRTC1B, BEX2, GORASP2, TCEAL2, ANKRA2, ACP1, PPP3CC, TCEAL6, QDPR, ERLN, DNALI1, ACTL6B, PIGH, HSD11B1L,
USP2, BEX5, KCTD6, TOX, LDOC1, MPPE1, ZNF428, TMEM59L, C18orf32, SMIM24, PACRG, NGRN, IER3IP1, SGCE, MAGEF1, CAMLG, GPR150, OARD1, TPD52, TRAPPC3, MBIP, C6orf136, FBXO25, ARPC5L, RP11-848P1.9,
RBM11, UBE2D2, OAZ2, IDNK, RGN, GPX3, MIF4GD, ZNF821, CNRIP1, SPCS1, ATP6V1G1, FFAR3, ERP44, HSD17B14, EPCAM, CD99, FAM131C, SLC25A4, COLEC11, CFAP184, THAP7, ASPDH, CNBD2, PRKRA, SLC36A4,
IFT57, CYB5D2, CFAP90, KIF9, BORCS7, PET117, RNF114, PCDHB16, PLSCR2, BRD3OS, VAMP2, C11orf71, SNRNP27, NKAPL, CISD2, SMIM19, TSTD3P, RPL15, P4HTM, RP11-5P18.10, TTC8, SDF2L1, CRH, RPS18P9, RSPH14,
DUSP26, PLPP5, GPR42, TMEM59, CALY, DCTN3, FXYD6, UBE2QL1, SARAF, USP30, EID1, RSPH9, ANKRD7, GAMT, ALKBH4, ABHD14A, EVA1A, RUNDC3A, ING2, RPS19BP1, QPCT, CFAP36, RP11-382A20.3, ANKRD65, BBS4,
RTL8B, BMERB1, CPQ, BSCL2, RP11-397J20.1, RP11-108M9.5, ALKBH7, CEP15, FNDC7, EAPP, BTG3, TSR2, MAP9, APBB1, VMA12, UNC50, TMOD1, FRG1FP, OSCP1, RFX2, RWDD2A, SAYSD1, CDC37L1, ZNF415, SNRPN,
APOBEC4, JUND, SBDS, C11orf58, ZNF706, NDUFA5, CMTM8, CLU, MTND5P30, DCTN6, ITM2B, MTND6P25, EFHB, RP1-191J18.65, ZNF287, TMEM9, ATRAID, PSMD7, ETNK2, UBE2D3, KRABD1, RAB18, LYRM9, TMSB15B, IL6R,
CD14, PRRT3, GINM1, AK3, ARMCX1, RAB3A, MAP1LC3B, COX11, PLPPR2, CRYL1, IRX2-DT, GNG10, TEN1, SMDT1, DHRS7, ZCCHC18, LRRC24, MPC1, AC005262.4, ABHD12, GHSR, SLCO6A1, AKIRIN1, ACYP2, TSG101,
CCDC107, NPM2, PRRG2, NUDT16L1, HOPX, RP11-33B1.1, KLHDC2, MTND5P35, CRB3, SMPD1, CTD-3236F5.1, CTC-559E9.12, SPATA7, TCEAL1, PKIB, FKBP1B, AC009014.3, POLR1D, EWSR1, CBX5P1, LMO2, ISCA1, B9D2, RTP1, RABAC1,
ALG5, MOCS2, ERP29, HMGN3, CENPBD2P, RPL7L1P10, RPL10P5, AL355480.3, TAGLN3, SYF2, PMF1, SLC22A17, SLC35B1, C22orf42, C8orf88, WDSUB1, TERF2IP, NPM1P49, CTC-559E9.13, VMA22, ZNF599, COA5, BCL7B, TMEM242, COPE,
SEC11C, APOC4, C1orf210, ADGRG3, PRAF2, SSR4, CTD-2568A17.1, CHMP2B, DERL2, SEPTIN14P4, REEP2, RP11-306K13.1, SPINK2, AC241585.1, PIN1, LRTM1, SCGB2A1, HNRNPDL, DCAF4L1, TTR, SHISAL2B, TRIM39, WBP11, TBPL1, ATP6V0B

Transcription factor: ZSCAN1 (zinc finger and SCAN domain containing 1)
